Organism: Rattus norvegicus
Source: Gene Ontology annotations
Aspect: biological process
Evidence codes: IMP mutant phenotype; ISO sequence orthology

Genes annotated directly (1):
- Mir210 (microRNA 210): involved in, IMP PMID:33234216

Shown not to apply (2):
- Bmpr1a (bone morphogenetic protein receptor type 1A): involved in, ISO
- Eng (endoglin): involved in, ISO

Further genes annotated to more specific terms (90):
Mir320a Mir20a Mff Mir133a1 Cxcr2 Mrtfa Eif5a Myocd Atg7 Adcy10 Pten Sirt4 Hey2 Rapgef3 Bnip3 H19 Fbxo32 Mir16-2 Agt Mdk Ilk Hspa8 Hsf1 Hand2 Mir15b
Capn1 Mir199a2 Trip10 Mir145 Nrg1 Nkx2-5 Nfe2l2 Qki Mapk8 Mir30e Ppp1r10 Bcl2 Slc25a4 Pax8 Tp53 Mir1 Camk2d Atp5if1 Adrb1 Capn2 Igfbp3 Ambra1 Zfas1 Adrb2 Sirt1
Tigar Jak2 Mir19b2 Atp2a2 Acot1 Mfn2 Smad4 Sirt5 Pou4f2 Gata6 Notch1 Rgl2 Ltk Gch1 Hspb6 Mir34a Mir21 Camk2a Mir494 Nol3 Ptpn1 Mir19b1 Mir223 Ghrh Mir106b
Npm1 Pcmt1 Mir222 Nupr1 Sfrp2 Gpr35 Mir499a Gata4 Hmgcr Fndc1 Mir214 Map3k5 Pdpk1 Cflar Mir195

GO term: regulation of cardiac muscle cell apoptotic process
Any process that modulates the rate or extent of cardiac cell apoptotic process, a form of programmed cell death induced by external or internal signals that trigger the activity of proteolytic caspases whose actions dismantle a cardiac muscle cell and result in its death.
Identifier: GO:0010665
Parent terms: is a regulation of striated muscle cell apoptotic process
Regulates: regulates cardiac muscle cell apoptotic process
Child terms with annotated genes: positive regulation of cardiac muscle cell apoptotic process (35); negative regulation of cardiac muscle cell apoptotic process (59)
